GO term: mitotic nuclear membrane reassembly
Species: Caenorhabditis elegans
Database: Gene Ontology annotations
Description: The mitotic cell cycle process involving ESCRTIII that results in reformation of the nuclear envelope after mitotic nuclear division. In organisms undergoing closed mitosis this involves resealing or 'repair' of the nuclear envelope in the nuclear bridge.
Identifier: GO:0007084
Parent terms: is a nuclear membrane reassembly; is a mitotic nuclear membrane organization
Aspect: biological process
Evidence codes: IBA biological aspect of ancestor; IGI genetic interaction; IMP mutant phenotype

Genes annotated directly (3):
- ima-2 (Importin subunit alpha-2): involved in, IMP PMID:12221121
- lem-4 (Ankyrin repeat and LEM domain-containing protein 2 homolog): involved in, IGI with let-92 PMID:22770216; IMP PMID:22770216; IBA
- let-92 (Serine/threonine-protein phosphatase 2A catalytic subunit): involved in, IGI with lem-4 PMID:22770216; IMP PMID:22770216
